# squalene monooxygenase activity

Organism: Arabidopsis thaliana
Source: Gene Ontology annotations
Aspect: molecular function
Evidence codes: IBA biological aspect of ancestor; IEA electronic annotation; ISS sequence or structural similarity

Catalysis of the reaction: H+ + NADPH + O2 + squalene = (S)-2,3-epoxysqualene + H2O + NADP+.

Genes annotated directly (2):
- AT5G24155 (FAD/NAD(P)-binding oxidoreductase family protein): enables, IEA
- SQP1 (FAD/NAD(P)-binding oxidoreductase family protein): enables, IEA; IBA; ISS PMID:10350086

Genes annotated directly: enables, IEA; IBA (5):
- SQE3 (squalene epoxidase 3)
- SQP2 (squalene monooxygenase 2)
- SQE2 (squalene epoxidase 2)
- SQE6 (squalene monooxygenase 6)
- XF1 (FAD/NAD(P)-binding oxidoreductase family protein)

Identifier: GO:0004506
Synonyms: squalene,NADPH:oxygen oxidoreductase (2,3-epoxidizing) activity
Parent terms: is a oxidoreductase activity, acting on paired donors, with incorporation or reduction of molecular oxygen, reduced flavin or flavoprotein as one donor, and incorporation of one atom of oxygen
